Organism: Danio rerio
Source: Gene Ontology annotations
Aspect: cellular component
Evidence codes: IEA electronic annotation

Genes annotated directly (1):
- bms1 (BMS1 ribosome biogenesis factor): part of, IEA

Further genes annotated to more specific terms (42):
aatf, bop1, dcaf13, fbxw11a, ftsj3, heatr1, imp3, kri1, krr1, ltv1, mak16, mphosph10, ngdn, nip7, nob1, noc2l, noc4l, nol10, nol6, nsa2, pdcd11, pes1, pno1, riok2, rpf1,
rps15a, rps28, rps3a, rps4x, rps7, rps8a, rrp1, rrp36, rrp9, si:dkey-251i10.3, tsr1, utp15, utp23, utp25, wdr12, wdr36, wdr75

GO term: preribosome
Any complex of pre-rRNAs, ribosomal proteins, and associated proteins formed during ribosome biogenesis.
Identifier: GO:0030684
Parent terms: is a ribonucleoprotein complex
Child terms with annotated genes: 90S preribosome (13); preribosome, large subunit precursor (8); preribosome, small subunit precursor (6); small-subunit processome (26)
